elongin complex
Candida albicans SC5314, Gene Ontology annotations

A transcription elongation factor complex that suppresses RNA polymerase II pausing, and may act by promoting proper alignment of the 3'-end of nascent transcripts with the polymerase catalytic site. Consists of a transcriptionally active Elongin A subunit (about 100 kDa) and two smaller Elongin B (about 18 kDa) and Elongin C (about 15 kDa) subunits.

Identifier: GO:0070449
Synonyms: elongin (SIII) complex; transcription elongation factor SIII complex; transcription factor B (SIII) complex
Parent terms: is a transcription elongation factor complex
Aspect: cellular component
Evidence codes: IBA biological aspect of ancestor

Genes annotated directly (1):
- ELC1 (elongin C): part of, IBA
